Organism: Homo sapiens
Source: Harmonizome
curated annotations of genes with molecular functions

CYP7A1 (cholesterol 7-alpha-monooxygenase activity; Catalysis of the reaction: cholesterol + NADPH + H+ + O2 = 7-alpha-hydroxycholesterol + NADP+ + H2O. (Gene Ontology, GO_0008123))
IL12RB1, IL23R (interleukin-23 receptor activity; Combining with interleukin-23 and transmitting the signal from one side of the membrane to the other to initiate a change in cell activity. (Gene Ontology, GO_0042020))
CH25H, FAXDC2, MSMO1 (C-4 methylsterol oxidase activity; Catalysis of the reaction: 4,4-dimethyl-5-alpha-cholesta-8,24-dien-3-beta-ol + NAD(P)H + H(+) + O2 = 4-beta-hydroxymethyl-4-alpha-methyl-5-alpha-cholesta-8,24-dien-3-beta-ol + NAD(P)+ + H2O. (Gene Ontology, GO_0000254))
CXCR4, IQGAP3, MYH8, MYLK2, MYOC, SPATA6 (myosin light chain binding; Interacting selectively and non-covalently with a light chain of a myosin complex. (Gene Ontology, GO_0032027))
ACER1, ACER2, ACER3, ASAH1, ASAH2, NAAA (N-acylsphingosine amidohydrolase activity)
MYCBP2 (peptidylglycine monooxygenase activity; Catalysis of the reaction: peptidyl-glycine + ascorbate + O2 = peptidyl(2-hydroxyglycine) + dehydroascorbate + H2O. (Gene Ontology, GO_0004504))
LEMD3, PRPF31, RBM23, RBM39, SNRPB, SNRPN (snRNP binding; Interacting selectively and non-covalently with any part of a small nuclear ribonucleoprotein particle. (Gene Ontology, GO_0070990))
SLC19A1, STING1 (cyclic GMP-AMP binding)
PMEL (beta-fructofuranosidase activity; Catalysis of the reaction: a fructofuranosylated fructofuranosyl acceptor + H2O = a non fructofuranosylated fructofuranosyl acceptor + a beta-D-fructofuranoside. (Gene Ontology, GO_0004564))
DEGS1, RPE65 (retinol isomerase activity)
C1GALT1, C1GALT1C1, C1GALT1C1L (glycoprotein-N-acetylgalactosamine 3-beta-galactosyltransferase activity; Catalysis of the addition of a galactosyl residue to a non-reducing O-linked N-acetylgalactosamine residue in an O-glycan. (Gene Ontology, GO_0016263))
CASD1 (N-acetylneuraminate 9-O-acetyltransferase activity)
SLC5A10 (mannose:sodium symporter activity)
SCO2 (thymidine phosphorylase activity; Catalysis of the reaction: thymidine + phosphate = thymine + 2-deoxy-D-ribose 1-phosphate. (Gene Ontology, GO_0009032))
GART (phosphoribosylamine-glycine ligase activity; Catalysis of the reaction: 5-phospho-D-ribosylamine + ATP + glycine = N(1)-(5-phospho-D-ribosyl)glycinamide + ADP + 2 H(+) + phosphate. (Gene Ontology, GO_0004637))
IDS (iduronate-2-sulfatase activity; Catalysis of the hydrolysis of the 2-sulfate groups of the L-iduronate 2-sulfate units of dermatan sulfate, heparan sulfate and heparin. (Gene Ontology, GO_0004423))
HAGH, HAGHL (hydroxyacylglutathione hydrolase activity; Catalysis of the reaction: (S)-(2-hydroxyacyl)glutathione + H2O = glutathione + a 2-hydroxy carboxylate. (Gene Ontology, GO_0004416))
TRH (thyrotropin-releasing hormone activity; The action characteristic of thyrotropin-releasing hormone (TRH), a hormone released by the mammalian hypothalamus into the hypophyseal-portal circulation in response to neural and/or chemical stimuli. Upon receptor binding, TRH increases the secretion of thyroid-stimulating hormone by the anterior pituitary. (Gene Ontology, GO_0008437))
PPARG (prostanoid receptor activity; Combining with a prostanoid, any compound based on or derived from the prostanoate structure, to initiate a change in cell activity. (Gene Ontology, GO_0004954))
TMT1A, TMT1B (thiol S-methyltransferase activity)
RFT1 (glycolipid floppase activity)
GGH (gamma-glutamyl-peptidase activity; Catalysis of the cleavage of a gamma-linked glutamate bond. (Gene Ontology, GO_0034722))
COQ5, NOP2, NSUN4, NSUN5, TRMT2A, TRMT2B (C-methyltransferase activity; Catalysis of the transfer of a methyl group to the carbon atom of an acceptor molecule. (Gene Ontology, GO_0008169))
MUSK (acyl-CoA delta5-desaturase activity)
DPH5 (diphthine methyl ester synthase activity)
CASP8AP2, GCNA, RNF111, RNF4, SIMC1 (SUMO polymer binding; Interacting selectively and non-covalently with a polymer of the small ubiquitin-like protein SUMO. (Gene Ontology, GO_0032184))
ACOD1, PM20D1 (carbamoyl-phosphate synthase (glutamine-hydrolyzing) activity; Catalysis of the reaction: 2 ATP + L-glutamine + CO2 + H2O = 2 ADP + phosphate + glutamate + carbamoyl phosphate. (Gene Ontology, GO_0004088))
MPPE1 (GPI-mannose ethanolamine phosphate phosphodiesterase activity)
AMPD1, AMPD2, AMPD3 (AMP deaminase activity; Catalysis of the reaction: AMP + H2O = IMP + NH3. (Gene Ontology, GO_0003876))
NPPC (2',3'-cyclic-nucleotide 3'-phosphodiesterase activity; Catalysis of the reaction: nucleoside 2',3'-cyclic phosphate + H2O = nucleoside 2'-phosphate. (Gene Ontology, GO_0004113))

Collection: GO Molecular Function Annotations 2025
